Detection of Chemical Stimulus Involved in Sensory Perception of Smell (GO:0050911)
Homo sapiens, Enrichr library GO Biological Process 2026

Set type: genes annotated to a Gene Ontology biological process
Resource: http://www.geneontology.org/

Genes (134):
- CNGB1 (cyclic nucleotide gated channel subunit beta 1)
- GPR148 (G protein-coupled receptor 148)
- LOC112268384 (olfactory receptor 2A1/2A42)
- OR10A2 (olfactory receptor family 10 subfamily A member 2)
- OR10A3 (olfactory receptor family 10 subfamily A member 3)
- OR10A4 (olfactory receptor family 10 subfamily A member 4)
- OR10A5 (olfactory receptor family 10 subfamily A member 5)
- OR10A6 (olfactory receptor family 10 subfamily A member 6 (gene/pseudogene))
- OR10A7 (olfactory receptor family 10 subfamily A member 7)
- OR10AC1 (olfactory receptor family 10 subfamily AC member 1 (gene/pseudogene))
- OR10AD1 (olfactory receptor family 10 subfamily AD member 1)
- OR10AG1 (olfactory receptor family 10 subfamily AG member 1)
- OR10C1 (olfactory receptor family 10 subfamily C member 1)
- OR10D3 (olfactory receptor family 10 subfamily D member 3)
- OR10G2 (olfactory receptor family 10 subfamily G member 2)
- OR10G3 (olfactory receptor family 10 subfamily G member 3)
- OR10G4 (olfactory receptor family 10 subfamily G member 4)
- OR10G6 (olfactory receptor family 10 subfamily G member 6)
- OR10G7 (olfactory receptor family 10 subfamily G member 7)
- OR10G8 (olfactory receptor family 10 subfamily G member 8)
- OR10G9 (olfactory receptor family 10 subfamily G member 9)
- OR10H1 (olfactory receptor family 10 subfamily H member 1)
- OR10H2 (olfactory receptor family 10 subfamily H member 2)
- OR10H3 (olfactory receptor family 10 subfamily H member 3)
- OR10H4 (olfactory receptor family 10 subfamily H member 4)
- OR10H5 (olfactory receptor family 10 subfamily H member 5)
- OR10J1 (olfactory receptor family 10 subfamily J member 1)
- OR10J4 (olfactory receptor family 10 subfamily J member 4 (gene/pseudogene))
- OR10J5 (olfactory receptor family 10 subfamily J member 5)
- OR10K1 (olfactory receptor family 10 subfamily K member 1)
- OR10K2 (olfactory receptor family 10 subfamily K member 2)
- OR10P1 (olfactory receptor family 10 subfamily P member 1)
- OR10R2 (olfactory receptor family 10 subfamily R member 2)
- OR10S1 (olfactory receptor family 10 subfamily S member 1)
- OR10T2 (olfactory receptor family 10 subfamily T member 2)
- OR10Z1 (olfactory receptor family 10 subfamily Z member 1)
- OR12D1 (olfactory receptor family 12 subfamily D member 1 (gene/pseudogene))
- OR12D2 (olfactory receptor family 12 subfamily D member 2)
- OR12D3 (olfactory receptor family 12 subfamily D member 3)
- OR13C2 (olfactory receptor family 13 subfamily C member 2)
- OR13C3 (olfactory receptor family 13 subfamily C member 3)
- OR13C4 (olfactory receptor family 13 subfamily C member 4)
- OR13C5 (olfactory receptor family 13 subfamily C member 5)
- OR13C8 (olfactory receptor family 13 subfamily C member 8)
- OR13C9 (olfactory receptor family 13 subfamily C member 9)
- OR13D1 (olfactory receptor family 13 subfamily D member 1)
- OR13F1 (olfactory receptor family 13 subfamily F member 1)
- OR13G1 (olfactory receptor family 13 subfamily G member 1)
- OR13H1 (olfactory receptor family 13 subfamily H member 1)
- OR13J1 (olfactory receptor family 13 subfamily J member 1)
- OR1K1 (olfactory receptor family 1 subfamily K member 1)
- OR1R1 (olfactory receptor family 1 subfamily R member 1)
- OR2A1 (olfactory receptor family 2 subfamily A member 1)
- OR2A12 (olfactory receptor family 2 subfamily A member 12)
- OR2A14 (olfactory receptor family 2 subfamily A member 14)
- OR2A2 (olfactory receptor family 2 subfamily A member 2)
- OR2A25 (olfactory receptor family 2 subfamily A member 25)
- OR2A4 (olfactory receptor family 2 subfamily A member 4)
- OR2A42 (olfactory receptor family 2 subfamily A member 42)
- OR2A5 (olfactory receptor family 2 subfamily A member 5)
- OR2A7 (olfactory receptor family 2 subfamily A member 7)
- OR2AE1 (olfactory receptor family 2 subfamily AE member 1)
- OR2AG1 (olfactory receptor family 2 subfamily AG member 1)
- OR2AG2 (olfactory receptor family 2 subfamily AG member 2)
- OR2AJ1 (olfactory receptor family 2 subfamily AJ member 1)
- OR2AK2 (olfactory receptor family 2 subfamily AK member 2)
- OR2B11 (olfactory receptor family 2 subfamily B member 11)
- OR2B2 (olfactory receptor family 2 subfamily B member 2)
- OR2B3 (olfactory receptor family 2 subfamily B member 3)
- OR2B6 (olfactory receptor family 2 subfamily B member 6)
- OR2B8 (olfactory receptor family 2 subfamily B member 8 (gene/pseudogene))
- OR2C1 (olfactory receptor family 2 subfamily C member 1)
- OR2C3 (olfactory receptor family 2 subfamily C member 3)
- OR2D2 (olfactory receptor family 2 subfamily D member 2)
- OR2D3 (olfactory receptor family 2 subfamily D member 3)
- OR2F1 (olfactory receptor family 2 subfamily F member 1)
- OR2F2 (olfactory receptor family 2 subfamily F member 2)
- OR2G2 (olfactory receptor family 2 subfamily G member 2)
- OR2G3 (olfactory receptor family 2 subfamily G member 3)
- OR2G6 (olfactory receptor family 2 subfamily G member 6)
- OR2H1 (olfactory receptor family 2 subfamily H member 1)
- OR2H2 (olfactory receptor family 2 subfamily H member 2)
- OR2I1 (olfactory receptor family 2 subfamily I member 1 (gene/pseudogene))
- OR2J1 (olfactory receptor family 2 subfamily J member 1)
- OR2J2 (olfactory receptor family 2 subfamily J member 2)
- OR2J3 (olfactory receptor family 2 subfamily J member 3)
- OR2K2 (olfactory receptor family 2 subfamily K member 2)
- OR2L13 (olfactory receptor family 2 subfamily L member 13)
- OR2L2 (olfactory receptor family 2 subfamily L member 2)
- OR2L3 (olfactory receptor family 2 subfamily L member 3)
- OR2L5 (olfactory receptor family 2 subfamily L member 5)
- OR2L8 (olfactory receptor family 2 subfamily L member 8)
- OR2M2 (olfactory receptor family 2 subfamily M member 2)
- OR2M3 (olfactory receptor family 2 subfamily M member 3)
- OR2M4 (olfactory receptor family 2 subfamily M member 4)
- OR2M5 (olfactory receptor family 2 subfamily M member 5)
- OR2M7 (olfactory receptor family 2 subfamily M member 7)
- OR2S2 (olfactory receptor family 2 subfamily S member 2)
- OR2T1 (olfactory receptor family 2 subfamily T member 1)
- OR2T10 (olfactory receptor family 2 subfamily T member 10)
- OR2T11 (olfactory receptor family 2 subfamily T member 11)
- OR2T12 (olfactory receptor family 2 subfamily T member 12)
- OR2T2 (olfactory receptor family 2 subfamily T member 2)
- OR2T27 (olfactory receptor family 2 subfamily T member 27)
- OR2T29 (olfactory receptor family 2 subfamily T member 29)
- OR2T3 (olfactory receptor family 2 subfamily T member 3)
- OR2T33 (olfactory receptor family 2 subfamily T member 33)
- OR2T34 (olfactory receptor family 2 subfamily T member 34)
- OR2T35 (olfactory receptor family 2 subfamily T member 35 (gene/pseudogene))
- OR2T4 (olfactory receptor family 2 subfamily T member 4)
- OR2T5 (olfactory receptor family 2 subfamily T member 5)
- OR2T6 (olfactory receptor family 2 subfamily T member 6)
- OR2T7 (olfactory receptor family 2 subfamily T member 7 (gene/pseudogene))
- OR2T8 (olfactory receptor family 2 subfamily T member 8)
- OR2V1 (olfactory receptor family 2 subfamily V member 1)
- OR2V2 (olfactory receptor family 2 subfamily V member 2)
- OR2W1 (olfactory receptor family 2 subfamily W member 1)
- OR2W3 (olfactory receptor family 2 subfamily W member 3)
- OR2Y1 (olfactory receptor family 2 subfamily Y member 1)
- OR2Z1 (olfactory receptor family 2 subfamily Z member 1)
- OR4E1 (olfactory receptor family 4 subfamily E member 1)
- OR4E2 (olfactory receptor family 4 subfamily E member 2)
- OR5V1 (olfactory receptor family 5 subfamily V member 1)
- OR6A2 (olfactory receptor family 6 subfamily A member 2)
- OR6B1 (olfactory receptor family 6 subfamily B member 1)
- OR6K2 (olfactory receptor family 6 subfamily K member 2)
- OR6K3 (olfactory receptor family 6 subfamily K member 3)
- OR6K6 (olfactory receptor family 6 subfamily K member 6)
- OR6N1 (olfactory receptor family 6 subfamily N member 1)
- OR6N2 (olfactory receptor family 6 subfamily N member 2)
- OR6P1 (olfactory receptor family 6 subfamily P member 1)
- OR6Q1 (olfactory receptor family 6 subfamily Q member 1)
- OR6Y1 (olfactory receptor family 6 subfamily Y member 1)
- SLC24A4 (solute carrier family 24 member 4)
